Gene list: Ethylmalonic encephalopathy
Species: Homo sapiens
Database: Enrichr library Rare Diseases AutoRIF Gene Lists
Set type: genes associated with a disease
Resource: https://amp.pharm.mssm.edu/geneshot/

Genes (23):
ACR, AIFM1, ALDH1B1, ARG2, C5, CAD, CCS, CLIC4, COX5A, CSTB, DDAH1, ETHE1, FAS, LDHB, NBAS, RHOD, SLC31A1, SOD2, SQOR, TMEM176A, TMEM176B, TST, TYMP
